Organism: Rattus norvegicus
Source: Alliance of Genome Resources disease annotations
Evidence codes: IEA electronic annotation

Associated genes (4):
- Epb41 (erythrocyte membrane protein band 4.1): marker via orthology, IEA based on EPB41 (Hsa) | implicated via orthology, IEA based on EPB41 (Hsa), Epb41 (Mmu)
- Slc4a1 (solute carrier family 4 member 1 (Diego blood group)): marker via orthology, IEA based on SLC4A1 (Hsa)
- Spta1 (spectrin, alpha, erythrocytic 1): implicated via orthology, IEA based on SPTA1 (Hsa)
- Sptb (spectrin, beta, erythrocytic): implicated via orthology, IEA based on SPTB (Hsa)

Further genes annotated to more specific terms (1):
Ammecr1

Disease: hereditary elliptocytosis
A hematopoietic system disease characterized by oval or elliptical red blood cells, slight or absent hemolysis with little or no anemia; splenomegaly is often present.
Identifier: DOID:2373
Synonyms: congenital elliptocytosis; hereditary elliptocytoses; hereditary ovalocytosis; ovalocytosis
Parent terms: is a congenital hemolytic anemia
Child terms with annotated genes: hereditary pyropoikilocytosis (1); midface hypoplasia, hearing impairment, elliptocytosis, and nephrocalcinosis (1)
